# GO0034435 cholesterol esterification

Organism: Mus musculus
Source: miEAA, miRWalk GO mature

microRNAs (11):
mmu-miR-9-5p, mmu-miR-24-3p, mmu-miR-297a-5p, mmu-miR-181a-5p, mmu-miR-541-5p, mmu-miR-340-5p, mmu-miR-7b-5p, mmu-miR-15a-5p, mmu-miR-124-3p, mmu-miR-223-3p, mmu-miR-149-5p
